SORT1 (Homo sapiens): relations recorded in curated interaction databases

SORT1 interacts with ABCA7 (IntAct/BioGRID) [PMID 26496610]; ACAA1 (BioGRID) [PMID 33961781]; ADGRG7 (IntAct/BioGRID) [PMID 32296183]; APBB2 (BioGRID) [PMID 26496610]; APP (IntAct) [PMID 23283322]; APTX (IntAct/BioGRID) [PMID 26496610]; AQP3 (BioGRID) [PMID 33961781]; ARHGAP32 (IntAct/BioGRID) [PMID 26496610]; ASS1 (IntAct/BioGRID) [PMID 26496610]; B4GALT4 (BioGRID) [PMID 33961781]; BACE1 (BioGRID) [PMID 21245145]; BAD (IntAct/BioGRID) [PMID 26496610]; BAIAP2L1 (IntAct/BioGRID) [PMID 26496610]; BDNF (IntAct/DIP/BioGRID/HPRD) [PMID 15987945, 19122660, 20159974, 21357693, 32296183]; BIN3 (IntAct/BioGRID) [PMID 26496610]; BLMH (IntAct/BioGRID) [PMID 26496610]; BRICD5 (IntAct/BioGRID) [PMID 32296183]; BRIX1 (IntAct/BioGRID) [PMID 26496610]; C2CD5 (IntAct/BioGRID) [PMID 26496610]; C2orf69 (IntAct/BioGRID) [PMID 26496610]; C9orf78 (BioGRID) [PMID 35241646]; CACNG4 (BioGRID) [PMID 33961781]; CANX (BioGRID) [PMID 35271311]; CCDC6 (BioGRID) [PMID 26496610]; CCNF (BioGRID) [PMID 36114006].
SORT1 interacts with CD27 (BioGRID) [PMID 33961781]; CD70 (BioGRID) [PMID 33961781]; CD8B (BioGRID) [PMID 33961781]; CDK1 (IntAct/BioGRID) [PMID 26496610]; CDK2 (IntAct/BioGRID) [PMID 17353931, 26496610]; CDRT4 (BioGRID) [PMID 26496610]; CENPV (IntAct/BioGRID) [PMID 26496610]; CLEC16A (BioGRID) [PMID 36538041]; CLEC2B (BioGRID) [PMID 33961781]; CLTA (BioGRID) [PMID 35271311]; CNIH3 (IntAct/BioGRID) [PMID 32296183]; CNTF (IntAct) [PMID 20584990]; COBLL1 (IntAct/BioGRID) [PMID 26496610]; COPA (IntAct/BioGRID) [PMID 26496610]; CSNK1G2 (IntAct/BioGRID) [PMID 26496610]; CSPG4 (IntAct/BioGRID) [PMID 26496610]; CTBP1 (IntAct) [PMID 31041561]; CTF1 (IntAct) [PMID 20584990]; CTSB (BioGRID) [PMID 34709727]; CUL3 (BioGRID) [PMID 35563538]; DDX51 (IntAct/BioGRID) [PMID 26496610]; DDX60 (IntAct/BioGRID) [PMID 26496610]; DICER1 (IntAct/BioGRID) [PMID 26496610]; DIS3 (IntAct/BioGRID) [PMID 26496610]; DNAJA4 (IntAct/BioGRID) [PMID 26496610].
SORT1 interacts with EGLN3 (BioGRID) [PMID 26972000]; EIF2B1 (IntAct/BioGRID) [PMID 26496610]; ELAVL1 (BioGRID) [PMID 19322201]; EME1 (IntAct/BioGRID) [PMID 26496610]; ESR2 (BioGRID) [PMID 29509190]; EVI2A (BioGRID) [PMID 33961781]; FAF2 (IntAct/BioGRID) [PMID 26496610]; FAM3C (IntAct) [PMID 32296183]; FANCM (IntAct/BioGRID) [PMID 26496610]; FBXL19 (IntAct/BioGRID) [PMID 26496610]; FNDC3A (IntAct/BioGRID) [PMID 26496610]; FOXR1 (IntAct/BioGRID) [PMID 25609649]; FOXRED2 (BioGRID) [PMID 33961781]; GBA1LP (BioGRID) [PMID 33961781]; GGA1 (IntAct/BioGRID/HPRD) [PMID 11390366, 11821067, 11859376, 20015111, 20676133]; GGA2 (IntAct/BioGRID/HPRD) [PMID 11331584, 11390366, 11821067]; GGA3 (BioGRID) [PMID 11390366]; GLA (IntAct) [PMID 21949853]; GOLGA3 (IntAct/BioGRID) [PMID 26496610]; GPBP1 (IntAct/BioGRID) [PMID 26496610]; GRN (IntAct/DIP) [PMID 23236149, 24070898]; GTF2IRD1 (IntAct/BioGRID) [PMID 26496610]; HAP1 (BioGRID) [PMID 21357693]; HELT (BioGRID) [PMID 33961781]; HEY1 (BioGRID) [PMID 33961781].
SORT1 interacts with HLA-C (BioGRID) [PMID 33961781]; HLA-E (BioGRID) [PMID 33961781]; HOXB3 (IntAct) [PMID 24355921]; HP (IntAct/BioGRID) [PMID 26496610]; HSD17B4 (IntAct/BioGRID) [PMID 26496610]; ICAM5 (IntAct/BioGRID) [PMID 26496610]; ICE2 (IntAct/BioGRID) [PMID 26496610]; IL6 (IntAct) [PMID 25401472]; IPO9 (IntAct/BioGRID) [PMID 26496610]; IRF3 (IntAct/BioGRID) [PMID 25609649]; KIAA1191 (IntAct/BioGRID) [PMID 26496610]; KLC1 (IntAct/BioGRID) [PMID 26496610]; KLHDC2 (IntAct/BioGRID) [PMID 26496610]; KRT1 (IntAct) [PMID 18687776]; KRT75 (IntAct/BioGRID) [PMID 26496610]; LAMTOR5 (IntAct/BioGRID) [PMID 26496610]; LEMD2 (IntAct/BioGRID) [PMID 26496610]; LIF (IntAct) [PMID 20584990]; LIFR (IntAct) [PMID 20584990]; LMBR1L (BioGRID) [PMID 31073040]; LMTK2 (IntAct/BioGRID) [PMID 26496610]; LPL (IntAct) [PMID 10085125]; LRPAP1 (IntAct/DIP/BioGRID/HPRD) [PMID 9013611, 9927419, 10085125, 18687776, 19122660, 20584990]; LSM14A (IntAct/BioGRID) [PMID 26496610]; LY86 (BioGRID) [PMID 33961781].
SORT1 interacts with MAP3K4 (IntAct/BioGRID) [PMID 26496610]; MARCHF4 (BioGRID) [PMID 32614325]; MARCHF6 (BioGRID) [PMID 32614325]; MED13L (IntAct/BioGRID) [PMID 26496610]; MIA3 (IntAct/BioGRID) [PMID 26496610]; MORC2 (IntAct/BioGRID) [PMID 26496610]; MPHOSPH6 (IntAct/BioGRID) [PMID 26496610]; MRM1 (IntAct/BioGRID) [PMID 26496610]; MRPL24 (IntAct/BioGRID) [PMID 26496610]; MRPL55 (IntAct/BioGRID) [PMID 26496610]; MUS81 (IntAct/BioGRID) [PMID 26496610]; MYH1 (IntAct/BioGRID) [PMID 26496610]; MYH6 (IntAct/BioGRID) [PMID 26496610]; NDUFB5 (IntAct/BioGRID) [PMID 26496610]; NGF (IntAct/DIP/BioGRID/HPRD) [PMID 14985763, 19122660, 20159974]; NGFR (BIND/IntAct/BioGRID/HPRD) [PMID 14985763, 20159974, 21261755]; NHS (IntAct/BioGRID) [PMID 26496610]; NOL6 (IntAct/BioGRID) [PMID 26496610]; NOP2 (IntAct/BioGRID) [PMID 26496610]; NSD2 (IntAct/BioGRID) [PMID 24981860]; NSMCE2 (IntAct/BioGRID) [PMID 26496610]; NTF3 (BioGRID) [PMID 21261755]; NTRK1 (IntAct/BioGRID) [PMID 21102451, 25921289]; NTRK2 (IntAct/BioGRID) [PMID 21102451]; NTRK3 (IntAct/BioGRID) [PMID 21102451].
SORT1 interacts with NTS (IntAct/BioGRID/HPRD) [PMID 9756851, 14985763, 21261755, 24128306]; NUDCD3 (IntAct/BioGRID) [PMID 25036637]; OASL (IntAct/BioGRID) [PMID 26496610]; OPRD1 (BioGRID) [PMID 28388416]; OSM (IntAct) [PMID 20584990]; P2RY6 (IntAct/BioGRID) [PMID 30833792]; PALMD (IntAct/BioGRID) [PMID 26496610]; PARP9 (IntAct/BioGRID) [PMID 26496610]; PCM1 (BioGRID) [PMID 26496610]; PDE12 (IntAct/BioGRID) [PMID 26496610]; PEAK1 (IntAct/BioGRID) [PMID 26496610]; PHC2 (IntAct/BioGRID) [PMID 26496610]; PI4KA (IntAct/BioGRID) [PMID 26496610]; PLCB3 (IntAct/BioGRID) [PMID 26496610]; PRCC (IntAct/BioGRID) [PMID 26496610]; PTPRN2 (IntAct/BioGRID) [PMID 27880917]; RAB11FIP5 (IntAct/BioGRID) [PMID 26496610]; RAB13 (IntAct/BioGRID) [PMID 26496610]; RBM28 (IntAct/BioGRID) [PMID 26496610]; RET (IntAct/BioGRID) [PMID 26496610]; RRP1B (IntAct/BioGRID) [PMID 26496610]; S1PR1 (BioGRID) [PMID 33961781]; SBF2 (IntAct/BioGRID) [PMID 26496610]; SCYL1 (IntAct/BioGRID) [PMID 32707033, 33961781]; SGCA (BioGRID) [PMID 33961781].
SORT1 interacts with SH3PXD2B (IntAct/BioGRID) [PMID 26496610]; SIRPD (BioGRID) [PMID 33961781]; SIRT5 (IntAct/BioGRID) [PMID 26496610]; SLC1A1 (BioGRID) [PMID 33961781]; SLC22A9 (BioGRID) [PMID 33961781]; SLC25A25 (IntAct/BioGRID) [PMID 26496610]; SLC2A4 (BIND) [PMID 15992544]; SORCS1 (IntAct/BioGRID) [PMID 12482870, 24128306]; SORL1 (BioGRID) [PMID 11294867]; SPTBN2 (IntAct/BioGRID) [PMID 26496610]; SRSF2 (IntAct/BioGRID) [PMID 26496610]; SSH3 (IntAct/BioGRID) [PMID 26496610]; SSR1 (IntAct/BioGRID) [PMID 26496610]; STAM (BioGRID) [PMID 11390366]; SYNCRIP (IntAct/BioGRID) [PMID 26496610]; TAFAZZIN (BioGRID) [PMID 33961781]; TBC1D8 (BioGRID) [PMID 33961781]; TCIRG1 (IntAct/BioGRID) [PMID 26496610]; TCOF1 (IntAct/BioGRID) [PMID 26496610]; TEC (IntAct/BioGRID) [PMID 26496610]; TENT4B (BioGRID) [PMID 26496610]; TF (IntAct/BioGRID) [PMID 32296183]; TG (IntAct) [PMID 18687776]; TGOLN2 (BioGRID) [PMID 35696571]; TLN1 (IntAct/BioGRID) [PMID 26496610].
SORT1 interacts with TMEM9 (IntAct/BioGRID) [PMID 26496610]; TRIM67 (BioGRID) [PMID 36215168]; TRIOBP (IntAct/BioGRID) [PMID 26496610]; TSEN2 (IntAct/BioGRID) [PMID 26496610]; TUBA1C (IntAct/BioGRID) [PMID 26496610]; TUBB (IntAct/BioGRID) [PMID 26496610]; TXNDC11 (IntAct/BioGRID) [PMID 26496610]; UACA (IntAct/BioGRID) [PMID 26496610]; UAP1 (IntAct/BioGRID) [PMID 26496610]; UFSP2 (IntAct/BioGRID) [PMID 26496610]; UGGT2 (IntAct/BioGRID) [PMID 26496610]; UPF1 (IntAct/BioGRID) [PMID 26496610]; UPK2 (BioGRID) [PMID 33961781]; URB1 (IntAct/BioGRID) [PMID 26496610]; URB2 (IntAct/BioGRID) [PMID 26496610]; USP1 (IntAct/BioGRID) [PMID 26496610]; USP11 (IntAct/BioGRID) [PMID 26496610]; USP15 (IntAct/BioGRID) [PMID 26496610]; USP32 (IntAct/BioGRID) [PMID 26496610]; UTP15 (IntAct/BioGRID) [PMID 26496610]; VAMP5 (IntAct) [PMID 32296183]; VIRMA (BioGRID) [PMID 29507755]; VPS29 (IntAct) [PMID 32814053]; VRK3 (IntAct/BioGRID) [PMID 32707033]; WNT10A (BioGRID) [PMID 33961781].
SORT1 interacts with WWP2 (IntAct/BioGRID) [PMID 26496610]; XIAP (IntAct/BioGRID) [PMID 26496610]; XRCC2 (IntAct/BioGRID) [PMID 26496610]; YARS1 (IntAct/BioGRID) [PMID 26496610]; YBX1 (IntAct/BioGRID) [PMID 26496610]; ZC3HAV1 (IntAct/BioGRID) [PMID 26496610]; ZNF768 (IntAct/BioGRID) [PMID 26496610]; ZRANB1 (BioGRID) [PMID 35944360].
SORT1 is in a complex with NGF (CORUM) [PMID 14985763]; NGFR (CORUM) [PMID 14985763].